# AHR (aryl hydrocarbon receptor) (part 2 of 6)

Organism: Homo sapiens
Source: GTRD 20.06
Method: at least one ChIP-seq meta-cluster of the factor in the promoter, -1000 to +100 bp from the transcription start site

Bound genes, continued:
CDH26, CDH3, CDH3-AS1, CDH5, CDHR2, CDHR3, CDIN1, CDIP1, CDIPT, CDIPTOSP, CDK1, CDK10, CDK11A, CDK11B, CDK12, CDK13, CDK16, CDK17, CDK18, CDK2, CDK20, CDK2AP2, CDK4, CDK5, CDK5R2,
CDK5RAP1, CDK5RAP2, CDK5RAP3, CDK6, CDK7, CDK8, CDK8P1, CDK9, CDKAL1, CDKL1, CDKL2, CDKL3, CDKL4, CDKL5, CDKN1A, CDKN1B, CDKN2A, CDKN2AIP, CDKN2C, CDKN2D, CDKN3, CDNF, CDON, CDR2, CDR2-DT,
CDR2L, CDRT15P3, CDS1, CDS2, CDSN, CDT1, CDV3, CDYL, CDYL-AS1, CDYL2, CEACAM1, CEACAM16-AS1, CEACAM19, CEACAM21, CEACAM7, CEACAMP10, CEBPB, CEBPB-AS1, CEBPD, CEBPG, CEBPZ, CEBPZOS, CECR3, CELA3B, CELF1,
CELF3, CELF4, CELF5, CELF6, CELSR1, CELSR3, CEMIP2, CENATAC, CEND1, CENPA, CENPB, CENPBD1P, CENPC, CENPE, CENPF, CENPH, CENPI, CENPK, CENPL, CENPM, CENPN, CENPO, CENPP, CENPQ, CENPS,
CENPS-CORT, CENPT, CENPU, CENPV, CENPW, CENPX, CEP104, CEP112, CEP120, CEP126, CEP128, CEP131, CEP135, CEP15, CEP152, CEP162, CEP164, CEP170B, CEP170P1, CEP192, CEP192P1, CEP20, CEP250, CEP290, CEP350,
CEP41, CEP43, CEP44, CEP55, CEP57L1, CEP63, CEP68, CEP70, CEP72, CEP78, CEP83, CEP83-DT, CEP85, CEP85L, CEP89, CEP95, CEP97, CEPT1, CERCAM, CERK, CEROX1, CERS2, CERS4, CERS5, CERS6,
CERS6-AS1, CERT1, CES2, CES3, CES5A, CETN2, CETN3, CETN3-AS1, CFAP119, CFAP144, CFAP157, CFAP184, CFAP20, CFAP20DC, CFAP210, CFAP251, CFAP263, CFAP276, CFAP298, CFAP298-TCP10L, CFAP410, CFAP418, CFAP418-AS1, CFAP43, CFAP45,
CFAP46, CFAP52, CFAP54, CFAP57, CFAP58, CFAP61, CFAP65, CFAP65-AS1, CFAP69, CFAP77, CFAP90, CFAP91, CFAP92, CFAP96, CFAP97, CFAP99, CFDP1, CFH, CFL1, CFL1P1, CFL2, CFLAR, CFLAR-AS1, CFTR, CGGBP1,
CGN, CGREF1, CGRRF1, CHAC1, CHAC2, CHAF1B, CHAMP1, CHAT, CHCHD1, CHCHD10, CHCHD2, CHCHD2P11, CHCHD3, CHCHD4, CHCHD4P5, CHCHD5, CHCHD6, CHCHD7, CHCT1, CHD1, CHD1L, CHD2, CHD3, CHD6, CHD8,
CHD9, CHD9NB, CHEK1, CHEK2, CHFR, CHI3L1, CHIC2, CHID1, CHILL1, CHIT1, CHKA, CHKB, CHKB-CPT1B, CHKB-DT, CHLSN, CHM, CHML, CHMP1B, CHMP2B, CHMP3, CHMP4A, CHMP4B, CHMP7, CHN1, CHN2,
CHP1, CHPF, CHPF2, CHPT1, CHRDL2, CHRM1, CHRM1-AS1, CHRM3, CHRNA4, CHRNA7, CHRNB1, CHRNB2, CHRNE, CHROMR, CHST11, CHST12, CHST14, CHST15, CHST8, CHSY1, CHTF18, CHTOP, CHUK, CHURC1, CHURC1-FNTB,
CIAO1, CIAO2A, CIAO2B, CIAO3, CIAPIN1, CIART, CIB1, CIB2, CIB4, CIBAR1, CIBAR1-DT, CIC, CIDECP1, CIITA, CILK1, CILP2, CIMAP1C, CIMIP2C, CIMIP5, CINP, CIP2A, CIPC, CIRBP, CIRBP-AS1, CIROZ,
CIRSR, CISD1, CISD2, CISD3, CISH, CISTR, CIT, CITED2, CITED4, CIZ1, CKAP2, CKAP2-DT, CKAP2L, CKAP5, CKB, CKLF, CKLF-CMTM1, CKMT2-AS1, CKS1B, CKS2, CLASP1, CLASP2, CLASRP, CLBA1, CLCC1,
CLCF1, CLCN2, CLCN3, CLCN4, CLCN6, CLCN7, CLDN1, CLDN12, CLDN14-AS1, CLDN15, CLDN16, CLDN19, CLDN22, CLDN24, CLDN3, CLDN4, CLDN6, CLDN7, CLDND1, CLDND1-AS1, CLEC10A, CLEC16A, CLEC17A, CLEC2A, CLEC2D,
CLEC3B, CLEC4OP, CLHC1, CLIC1, CLIC3, CLIC4, CLIC5, CLIC6, CLINT1, CLIP1, CLIP2, CLIP4, CLK1, CLK2, CLK3, CLK4, CLMB, CLMN, CLN3, CLN5, CLN6, CLN8, CLN8-AS1, CLNK, CLNS1A,
CLP1, CLPB, CLPP, CLPTM1, CLPTM1L, CLSPN, CLSTN2, CLSTN2-AS1, CLSTN3, CLTA, CLTB, CLTC, CLTCL1, CLU, CLUH, CLUHP3, CLVS1, CLYBL, CMAHP, CMAS, CMBL, CMC2, CMC4, CMPK1P2, CMTM3,
CMTM6, CMTM7, CMTM8, CMTR1, CMTR2, CMYA5, CNBD2, CNBP, CNDP2, CNEP1R1, CNGA1, CNGA4, CNGB1, CNIH1, CNIH2, CNIH3, CNIH3-AS2, CNIH4, CNKSR3, CNN2, CNNM2, CNNM3, CNNM4, CNOT1, CNOT10,
CNOT11, CNOT12, CNOT2, CNOT3, CNOT4, CNOT6, CNOT6L, CNOT7, CNOT8, CNOT9, CNP, CNPPD1, CNPY1, CNPY2, CNPY3, CNPY4, CNR1, CNST, CNTN1, CNTN2, CNTN5, CNTNAP2, CNTNAP5, CNTNAP5-DT, CNTRL,
COA1, COA4, COA5, COA6, COA6-AS1, COA7, COA8, COASY, COBL, COBLL1, COCH-AS1, COG1, COG2, COG3, COG4, COG5, COG6, COG7, COG8, COIL, COL13A1, COL16A1, COL1A1, COL20A1, COL21A1,
COL22A1, COL23A1, COL27A1, COL28A1, COL4A2, COL4A4, COL5A1, COL6A1, COL6A4P1, COL9A3, COLGALT1, COLQ, COMMD1, COMMD10, COMMD2, COMMD3, COMMD3-BMI1, COMMD4, COMMD5, COMMD6, COMMD7, COMMD8, COMMD9, COMT, COMTD1,
COP1, COPA, COPB1, COPE, COPG2, COPRS, COPS2, COPS3, COPS4, COPS5, COPS7A, COPS7B, COPS8, COPS8-DT, COPZ1, COPZ2, COQ10B, COQ2, COQ3, COQ4, COQ5, COQ6, COQ7, COQ7-DT, COQ8A,
COQ8B, COQ9, CORO1A, CORO1B, CORO1C, CORO2A, CORO2B, CORO7, CORO7-PAM16, COSMOC, COTL1, COX10, COX10-DT, COX11, COX14, COX15, COX16, COX17, COX18, COX19, COX20, COX4I1, COX5A, COX5B, COX6A1,
COX6B1, COX6B2, COX6CP7, COX7A2, COX7A2L, COX7C, COX7CP3, COX8A, COXFA4, COXFA4L2, COXFA4L3, CP, CPA4, CPAMD8, CPAP, CPB2-AS1, CPD, CPE, CPEB2, CPEB2-DT, CPEB3, CPEB4, CPED1, CPLANE1, CPLANE2,
CPLX1, CPLX2, CPNE1, CPNE2, CPNE3, CPNE4, CPNE7, CPNE8, CPOX, CPPED1, CPQ, CPS1, CPSF1, CPSF2, CPSF3, CPSF4, CPSF6, CPSF7, CPT1A, CPT2, CPTP, CR1L, CR2, CRACD, CRACDL,
CRACR2B, CRAMP1, CRAT, CRBN, CRCP, CREB1, CREB3, CREB3L1, CREB3L2, CREB3L4, CREBBP, CREBL2, CREBRF, CREBZF, CREG2, CRELD1, CRELD2, CREM, CRHR1, CRIM1, CRIP2, CRIPT, CRISP1, CRISP3, CRISPLD2,
CRK, CRKL, CRLF1, CRLF2, CRLF3, CRNKL1, CROCCP2, CROCCP3, CROT, CRPPA-AS1, CRTAC1, CRTAP, CRTC1, CRTC2, CRTC3-AS1, CRX, CRY1, CRY2, CRYAB, CRYBB2P1, CRYBG1, CRYBG2, CRYBG3, CRYGC, CRYGEP,
CRYGN, CRYM, CRYZ, CRYZL1, CS, CSAD, CSDE1, CSE1L-DT, CSF2RBP1, CSF3R, CSGALNACT1-AS1, CSGALNACT2, CSGALNACT2-DT, CSH2, CSHL1, CSK, CSKMT, CSMD1, CSMD3, CSNK1A1, CSNK1D, CSNK1E, CSNK1G1, CSNK1G2, CSNK1G3,
CSNK2A1, CSNK2A2, CSNK2B, CSPP1, CSRNP1, CSRNP2, CSRNP3, CSRP1, CSRP1-AS1, CSRP2, CST3, CST6, CST8, CST9, CSTB, CSTF1, CSTF2, CSTF2T, CSTF3, CSTF3-DT, CSTPP1, CT45A10, CT62, CT66, CT69,
CT75, CTAGE10P, CTAGE3P, CTB-30L5.1, CTBP1, CTBP1-AS, CTBP1-DT, CTBP2, CTBS, CTC1, CTCF, CTDNEP1, CTDP1, CTDSP1, CTDSP2, CTDSPL2, CTH, CTHRC1, CTIF, CTNNA1, CTNNA1-AS1, CTNNAL1, CTNNB1, CTNNBIP1, CTNNBL1,
CTNND2, CTNS, CTPS1, CTR9, CTSA, CTSB, CTSC, CTSD, CTSH, CTSK, CTSL, CTSV, CTSZ, CTTN, CTTNBP2, CTTNBP2NL, CTU1, CTU2, CTXN2, CUEDC1, CUEDC2, CUL1, CUL2, CUL3, CUL4A,
CUL4B, CUL5, CUL7, CUL9, CUTA, CUTC, CUX1, CWC15, CWC22, CWC25, CWC27, CWF19L1, CXCL12, CXCL16, CXCR3, CXXC1, CXXC4, CXXC4-AS1, CXXC5, CYB561, CYB561A3, CYB561D1, CYB561D2, CYB5A, CYB5B,
CYB5D1, CYB5D2, CYB5R1, CYB5R3, CYB5R4, CYB5R5, CYBA, CYBC1, CYC1, CYCS, CYFIP1, CYGB, CYLD, CYLD-AS1, CYP11B1, CYP19A1, CYP1A1, CYP1B1, CYP1B1-AS1, CYP20A1, CYP21A2, CYP24A1, CYP26A1, CYP27A1, CYP27C1,
CYP2E1, CYP2F1, CYP2J2, CYP2R1, CYP2S1, CYP2U1, CYP2W1, CYP3A43, CYP3A52P, CYP3A7, CYP3A7-CYP3A51P, CYP46A1, CYP4A11, CYP4B1, CYP4F12, CYP4F3, CYP4F36P, CYP4F8, CYP4Z2P, CYP51A1, CYP51A1-AS1, CYP8B1, CYREN, CYRIB, CYSTM1,
CYTH1, CYTH2, CYTH3, CYTIP, CYTOR, CZIB, CZIB-DT, D2HGDH, DAAM1, DAAM2, DAB2, DAB2IP, DACH1, DACT1, DACT3, DACT3-AS1, DAD1, DAGLB, DALRD3, DANCR, DAP, DAP-DT, DAP3, DAPK3, DAPP1,
DARS1, DARS1-AS1, DARS2, DAXX, DAZAP1, DAZAP2, DBF4, DBF4B, DBI, DBIL5P, DBN1, DBNDD1, DBNDD2, DBNL, DBP, DBR1, DBT, DCAF1, DCAF10, DCAF11, DCAF13, DCAF15, DCAF16, DCAF17, DCAF4,
DCAF5, DCAF7, DCAF8, DCAF8-DT, DCAKD, DCBLD1, DCBLD2, DCDC1, DCDC2, DCDC2B, DCK, DCLK1, DCLRE1A, DCLRE1B, DCLRE1C, DCN, DCP1A, DCP1B, DCP2, DCPH1, DCST2, DCTN1, DCTN3, DCTN4, DCTN5,
DCTN6, DCTN6-DT, DCTPP1, DCUN1D2, DCUN1D3, DCUN1D4, DCUN1D5, DCXR, DCXR-DT, DDA1, DDAH1, DDAH2, DDB1, DDB2, DDC, DDC-AS1, DDHD1, DDHD1-DT, DDHD2, DDIAS, DDIT3, DDIT4, DDOST, DDR1, DDRGK1,
DDX1, DDX10, DDX11, DDX11-AS1, DDX11L10, DDX11L17, DDX11L5, DDX18, DDX19A, DDX19A-DT, DDX19B, DDX20, DDX21, DDX23, DDX24, DDX27, DDX31, DDX39A, DDX39B, DDX39B-AS1, DDX3X, DDX3Y, DDX4, DDX41, DDX42,
DDX43, DDX46, DDX47, DDX49, DDX5, DDX50, DDX51, DDX52, DDX54, DDX55, DDX56, DDX59, DDX59-AS1, DDX6, DDX60L, DEAF1, DECR1, DECR2, DEDD2, DEF6, DEF8, DEGS1, DEGS2, DEK, DELE1,
DENND10, DENND1A, DENND1B, DENND2B, DENND2C, DENND2D, DENND3, DENND3-AS1, DENND4A, DENND4B, DENND4C, DENND5A, DENND6A, DENND6A-DT, DENR, DEPDC1, DEPDC1B, DEPDC4, DEPDC5, DEPTOR, DERA, DERL1, DERL2, DERL3, DESI1,
DESI2, DET1, DEXI, DFFA, DGAT1, DGAT2, DGAT2-DT, DGAT2L7P, DGCR2, DGCR6L, DGCR8, DGKA, DGKD, DGKE, DGKG, DGKH, DGKQ, DGKZ, DGLUCY, DGUOK, DGUOK-AS1, DHCR24, DHCR7, DHCR7-DT, DHDDS,
DHFR, DHFR2, DHH-AS1, DHODH, DHPS, DHRS1, DHRS11, DHRS12, DHRS13, DHRS4-AS1, DHRS4L2, DHRS7, DHRS7B, DHTKD1, DHX15, DHX29, DHX30, DHX32, DHX33, DHX34, DHX35, DHX36, DHX38, DHX40, DHX57,
DHX58, DHX8, DHX9, DIABLO, DIAPH1, DIAPH1-AS1, DIAPH3, DICER1, DICER1-AS1, DIDO1, DIMT1, DIO1, DIP2A, DIP2B, DIP2C, DIPK2A, DIRAS2, DIRC3, DIS3, DIS3L, DIS3L-AS1, DIS3L2, DISC1, DISP3, DIXDC1,
DKC1, DKFZP434A062, DKK1, DKK2, DKKL1, DLAT, DLC1, DLD, DLEU2, DLG1, DLG2, DLG3-AS1, DLG4, DLG5, DLGAP1-AS6, DLGAP4, DLGAP4-AS1, DLGAP5, DLL1, DLL3, DLL4, DLST, DLX1, DLX3, DLX4,
DLX6, DMAC2, DMAC2L, DMAP1, DMC1, DMGDH, DMPK, DMRT2, DMRTA1, DMTF1, DMTF1-AS1, DMTN, DMWD, DMXL1, DMXL2, DNA2, DNAAF1, DNAAF10, DNAAF11, DNAAF19, DNAAF3, DNAAF4, DNAAF4-CCPG1, DNAAF5, DNAAF8,
DNAH11, DNAH14, DNAH2, DNAH3, DNAH5, DNAH7, DNAI1, DNAI3, DNAI4, DNAI7, DNAJA1, DNAJA2, DNAJA2-DT, DNAJA3, DNAJA4, DNAJB1, DNAJB11, DNAJB12, DNAJB2, DNAJB4, DNAJB5, DNAJB5-DT, DNAJB6, DNAJB9, DNAJC1,
DNAJC10, DNAJC11, DNAJC12, DNAJC13, DNAJC14, DNAJC16, DNAJC17, DNAJC18, DNAJC19, DNAJC19P2, DNAJC2, DNAJC21, DNAJC24, DNAJC25, DNAJC25-GNG10, DNAJC27, DNAJC27-AS1, DNAJC28, DNAJC3, DNAJC3-DT, DNAJC30, DNAJC4, DNAJC5, DNAJC5B, DNAJC6,
DNAJC8, DNAJC9-AS1, DNAL1, DNAL4, DNALI1, DNASE1, DNASE1L1, DNASE1L2, DNASE1L3, DNASE2, DNER, DNLZ, DNM1, DNM1L, DNM1P33, DNM1P46, DNM2, DNM3, DNMBP, DNMBP-AS1, DNMT1, DNMT3A, DNMT3B, DNPEP, DNPEP-AS1,
DNTT, DNTTIP1, DNTTIP2, DOC2A, DOC2B, DOCK10, DOCK11, DOCK2, DOCK4, DOCK5, DOCK6, DOCK7-DT, DOCK8, DOCK8-AS1, DOHH, DOK1, DOK4, DOK5, DOK7, DOLK, DOLPP1, DONSON, DOP1B, DORIP1, DOT1L,
DPAGT1, DPCD, DPF1, DPF2, DPF3, DPH1, DPH2, DPH3, DPH5, DPH5-DT, DPH6, DPH6-DT, DPH7, DPM1, DPM2, DPM3, DPP3, DPP4, DPP8, DPP9, DPY19L1, DPY19L2P1, DPY19L2P2, DPY19L2P3, DPY19L2P4,
DPY19L3, DPY19L3-DT, DPY19L4, DPY30, DPYD, DPYSL2, DPYSL3, DR1, DRAM1, DRAM2, DRAP1, DRC1, DRC10, DRC12, DRC2, DRC3, DRC4, DRC8, DRC9, DRG1, DRG2, DRICH1, DROSHA, DSCAM-AS1, DSCC1,
DSE, DSEL, DSEL-AS1, DSN1, DSP, DSP-AS1, DST, DSTN, DSTYK, DTD1, DTD2, DTL, DTNA, DTNB, DTWD1, DTWD2, DTX2, DTX2P1-UPK3BP1-PMS2P11, DTX3, DTX3L, DTX4, DTYMK, DUS1L, DUS2, DUS3L,
DUS4L, DUSP1, DUSP10, DUSP11, DUSP12, DUSP14, DUSP16, DUSP19, DUSP2, DUSP22, DUSP23, DUSP26, DUSP28, DUSP3, DUSP4, DUSP5, DUSP6, DUSP7, DUSP8, DUSP9, DUT, DUT-AS1, DVL1, DVL2, DXO,
DYNC1H1, DYNC1I2, DYNC1LI1, DYNC2I1, DYNC2I2, DYNC2LI1, DYNLL1, DYNLL2, DYNLL2-DT, DYNLRB2, DYNLT1, DYNLT2, DYNLT2B, DYNLT3, DYNLT4, DYRK1A, DYRK1B, DYRK2, DYRK3, DYRK3-AS1, DYRK4, DYSF, DZANK1, DZIP1, DZIP1L,
DZIP3, E2F1, E2F2, E2F3, E2F4, E2F5, E2F6, E2F7, E2F8, E4F1, EAF1, EAF2, EAPP, EARS2, EBAG9, EBF1, EBF4, EBLN3P, EBNA1BP2, EBP, EBPL, ECD, ECE1, ECE2, ECH1,
ECHDC1, ECHDC2, ECHDC3, ECI1, ECI2, ECI2-DT, ECPAS, ECSIT, ECT2, EDA, EDARADD, EDC3, EDC4, EDDM13, EDEM1, EDEM2, EDEM3, EDF1, EDIL3, EDN1, EDN3, EDRF1, EDRF1-DT, EEA1, EED,
EEF1A1, EEF1A1P23, EEF1A2, EEF1AKMT1, EEF1AKMT2, EEF1AKMT3, EEF1B2, EEF1D, EEF1DP1, EEF1DP5, EEF1E1, EEF1G, EEF2, EEF2K, EEF2KMT, EEFSEC, EEIG1, EEIG2, EEPD1, EFCAB10, EFCAB11, EFCAB12, EFCAB13, EFCAB14, EFCAB3,
EFCAB5, EFCAB6, EFCAB6-DT, EFCAB7, EFCC1, EFEMP2, EFHB, EFHC1, EFHD1, EFL1, EFNA1, EFNA3, EFNB1, EFNB2, EFR3B, EFTUD2, EGF, EGFL8, EGILA, EGLN1, EGLN2, EGLN3, EGR1, EGR2, EGR4,
EHBP1, EHBP1L1, EHD1, EHD3, EHD4, EHD4-AS1, EHF, EHHADH, EHMT1, EHMT2, EI24, EI24P1, EI24P6, EID1, EID2, EID2B, EIF1, EIF1AD, EIF1AXP2, EIF2A, EIF2AK1, EIF2AK2, EIF2AK3, EIF2AK3-DT, EIF2AK4,
EIF2AP3, EIF2B1, EIF2B2, EIF2B3, EIF2B4, EIF2B5, EIF2D, EIF2S1, EIF2S3, EIF3A, EIF3B, EIF3D, EIF3E, EIF3F, EIF3G, EIF3H, EIF3I, EIF3J, EIF3J-DT, EIF3K, EIF3L, EIF3LP1, EIF3M, EIF4A1, EIF4A2,
EIF4A3, EIF4B, EIF4E1B, EIF4E2, EIF4E3, EIF4EBP2, EIF4ENIF1, EIF4G1, EIF4G2, EIF4G3, EIF4H, EIF5, EIF5A, EIF5A2, EIF5B, EIF6, EIPR1, ELAC2, ELANE, ELAPOR1, ELAPOR2, ELAVL1, ELAVL3, ELF1, ELF2,
ELF3, ELF4, ELF5, ELK1, ELK3, ELK4, ELL, ELL2, ELL3, ELMO1, ELMO2, ELMOD2, ELMOD3, ELN, ELOA-AS1, ELOB, ELOC, ELOF1, ELOVL1, ELOVL3, ELOVL5, ELOVL6, ELOVL7, ELP1, ELP2,
ELP3, ELP4, ELP5, EMB, EMC1, EMC10, EMC2, EMC3, EMC4, EMC6, EMC7, EMC8, EMC9, EMD, EME1, EME2, EMG1, EMG1-1, EMILIN2, EML1, EML2, EML2-AS1, EML4, EML5, EML6,
EMP2, EMP3, EMSY, EMSY-DT, EMX1, EMX2, EN2, EN2-DT, ENAH, ENC1, ENDOG, ENDOU, ENDOV, ENGASE, ENHO, ENKUR, ENO1, ENO1-AS1, ENO3, ENOPH1, ENOSF1, ENOX1, ENOX2, ENPP1, ENPP3,
ENPP5, ENSA, ENSG00000004866, ENSG00000063587, ENSG00000064489, ENSG00000100101, ENSG00000105793, ENSG00000111671, ENSG00000111850, ENSG00000115239, ENSG00000116957, ENSG00000119812, ENSG00000120341, ENSG00000120709, ENSG00000122043, ENSG00000124224, ENSG00000124593, ENSG00000125695, ENSG00000130703, ENSG00000132204, ENSG00000132832, ENSG00000133961, ENSG00000137843, ENSG00000139323, ENSG00000140650,
ENSG00000141858, ENSG00000142539, ENSG00000144455, ENSG00000144785, ENSG00000145075, ENSG00000145391, ENSG00000145979, ENSG00000148362, ENSG00000151327, ENSG00000152926, ENSG00000154874, ENSG00000156273, ENSG00000158169, ENSG00000158482, ENSG00000158747, ENSG00000159216, ENSG00000159239, ENSG00000159247, ENSG00000162840, ENSG00000163156, ENSG00000163602, ENSG00000164053, ENSG00000164393, ENSG00000166104, ENSG00000166272,
ENSG00000166848, ENSG00000167774, ENSG00000167807, ENSG00000168852, ENSG00000169084, ENSG00000169093, ENSG00000170919, ENSG00000171570, ENSG00000172014, ENSG00000174840, ENSG00000175170, ENSG00000175779, ENSG00000176007, ENSG00000176124, ENSG00000176700, ENSG00000176912, ENSG00000176933, ENSG00000176998, ENSG00000177337, ENSG00000177418, ENSG00000178636, ENSG00000178734, ENSG00000178882, ENSG00000179082, ENSG00000180071,
ENSG00000180385, ENSG00000181135, ENSG00000181222, ENSG00000182621, ENSG00000183586, ENSG00000184012, ENSG00000184220, ENSG00000184523, ENSG00000185031, ENSG00000185168, ENSG00000186184, ENSG00000186301, ENSG00000186854, ENSG00000187695, ENSG00000188002, ENSG00000188185, ENSG00000188223, ENSG00000188280, ENSG00000188459, ENSG00000188477, ENSG00000188828, ENSG00000196085, ENSG00000196096, ENSG00000196205, ENSG00000196295,
ENSG00000196301, ENSG00000196741, ENSG00000196826, ENSG00000196933, ENSG00000197099, ENSG00000197376, ENSG00000197536, ENSG00000197912, ENSG00000197943, ENSG00000198106, ENSG00000198948, ENSG00000199415, ENSG00000199831, ENSG00000200084, ENSG00000201458, ENSG00000202360, ENSG00000203441, ENSG00000203497, ENSG00000203546, ENSG00000203706, ENSG00000203709, ENSG00000203761, ENSG00000203804, ENSG00000203855, ENSG00000204003,
ENSG00000204053, ENSG00000204055, ENSG00000204060, ENSG00000204188, ENSG00000204365, ENSG00000204670, ENSG00000204709, ENSG00000204860, ENSG00000205018, ENSG00000205534, ENSG00000205579, ENSG00000205622, ENSG00000206120, ENSG00000206145, ENSG00000206417, ENSG00000206828, ENSG00000212127, ENSG00000212380, ENSG00000213025, ENSG00000213028, ENSG00000213133, ENSG00000213160, ENSG00000213204, ENSG00000213228, ENSG00000213438,
ENSG00000213560, ENSG00000213711, ENSG00000213735, ENSG00000213783, ENSG00000213888, ENSG00000213904, ENSG00000213925, ENSG00000213999, ENSG00000214106, ENSG00000214145, ENSG00000214189, ENSG00000214190, ENSG00000214195, ENSG00000214210, ENSG00000214289, ENSG00000214369, ENSG00000214439, ENSG00000214533, ENSG00000214743, ENSG00000214759, ENSG00000214796, ENSG00000214826, ENSG00000214900, ENSG00000215057, ENSG00000215067,
ENSG00000215105, ENSG00000215154, ENSG00000215156, ENSG00000215158, ENSG00000215409, ENSG00000215440, ENSG00000215447, ENSG00000215464, ENSG00000215478, ENSG00000215483, ENSG00000215546, ENSG00000215790, ENSG00000215878, ENSG00000216324, ENSG00000216378, ENSG00000216621, ENSG00000216676, ENSG00000216687, ENSG00000216775, ENSG00000217372, ENSG00000217495, ENSG00000217527, ENSG00000217566, ENSG00000217585, ENSG00000217786,
ENSG00000217801, ENSG00000217825, ENSG00000217862, ENSG00000218027, ENSG00000218143, ENSG00000218173, ENSG00000218175, ENSG00000218198, ENSG00000218586, ENSG00000218976, ENSG00000219159, ENSG00000219298, ENSG00000219491, ENSG00000219993, ENSG00000220347, ENSG00000220378, ENSG00000220412, ENSG00000220540, ENSG00000220804, ENSG00000221961, ENSG00000223282, ENSG00000223349, ENSG00000223396, ENSG00000223398, ENSG00000223401,
ENSG00000223403, ENSG00000223473, ENSG00000223475, ENSG00000223478, ENSG00000223485, ENSG00000223508, ENSG00000223539, ENSG00000223546, ENSG00000223559, ENSG00000223575, ENSG00000223586, ENSG00000223635, ENSG00000223653, ENSG00000223704, ENSG00000223725, ENSG00000223734, ENSG00000223745, ENSG00000223768, ENSG00000223774, ENSG00000223797, ENSG00000223897, ENSG00000224032, ENSG00000224043, ENSG00000224086, ENSG00000224093,
ENSG00000224157, ENSG00000224167, ENSG00000224172, ENSG00000224195, ENSG00000224260, ENSG00000224311, ENSG00000224321, ENSG00000224358, ENSG00000224361, ENSG00000224366, ENSG00000224372, ENSG00000224412, ENSG00000224467, ENSG00000224479, ENSG00000224505, ENSG00000224565, ENSG00000224579, ENSG00000224614, ENSG00000224647, ENSG00000224671, ENSG00000224680, ENSG00000224786, ENSG00000224826, ENSG00000224886, ENSG00000224897,
ENSG00000224916, ENSG00000224961, ENSG00000225039, ENSG00000225046, ENSG00000225138, ENSG00000225205, ENSG00000225234, ENSG00000225259, ENSG00000225282, ENSG00000225302, ENSG00000225387, ENSG00000225398, ENSG00000225407, ENSG00000225442, ENSG00000225475, ENSG00000225511, ENSG00000225513, ENSG00000225521, ENSG00000225549, ENSG00000225640, ENSG00000225642, ENSG00000225650, ENSG00000225673, ENSG00000225727, ENSG00000225741,
ENSG00000225746, ENSG00000225760, ENSG00000225806, ENSG00000225811, ENSG00000225813, ENSG00000225832, ENSG00000225851, ENSG00000225864, ENSG00000225880, ENSG00000225914, ENSG00000225969, ENSG00000225975, ENSG00000225978, ENSG00000225979, ENSG00000225981, ENSG00000226096, ENSG00000226200, ENSG00000226239, ENSG00000226314, ENSG00000226355, ENSG00000226390, ENSG00000226419, ENSG00000226435, ENSG00000226441, ENSG00000226445,
ENSG00000226465, ENSG00000226580, ENSG00000226644, ENSG00000226652, ENSG00000226659, ENSG00000226683, ENSG00000226747, ENSG00000226756, ENSG00000226779, ENSG00000226803, ENSG00000226819, ENSG00000226822, ENSG00000226853, ENSG00000226859, ENSG00000226864, ENSG00000226942, ENSG00000226944, ENSG00000226965, ENSG00000226968, ENSG00000227014, ENSG00000227036, ENSG00000227038, ENSG00000227072, ENSG00000227110, ENSG00000227141,
ENSG00000227180, ENSG00000227203, ENSG00000227241, ENSG00000227262, ENSG00000227398, ENSG00000227482, ENSG00000227492, ENSG00000227540, ENSG00000227543, ENSG00000227589, ENSG00000227671, ENSG00000227702, ENSG00000227747, ENSG00000227755, ENSG00000227775, ENSG00000227790, ENSG00000227803, ENSG00000227813, ENSG00000227842, ENSG00000227910, ENSG00000227925, ENSG00000227946, ENSG00000228007, ENSG00000228015, ENSG00000228034,
ENSG00000228043, ENSG00000228044, ENSG00000228065, ENSG00000228081, ENSG00000228098, ENSG00000228144, ENSG00000228175, ENSG00000228236, ENSG00000228242, ENSG00000228265, ENSG00000228274, ENSG00000228275, ENSG00000228283, ENSG00000228288, ENSG00000228292, ENSG00000228293, ENSG00000228322, ENSG00000228323, ENSG00000228327, ENSG00000228340, ENSG00000228350, ENSG00000228393, ENSG00000228404, ENSG00000228432, ENSG00000228450,
ENSG00000228453, ENSG00000228481, ENSG00000228485, ENSG00000228504, ENSG00000228616, ENSG00000228624, ENSG00000228700, ENSG00000228737, ENSG00000228757, ENSG00000228782, ENSG00000228791, ENSG00000228814, ENSG00000228816, ENSG00000228835, ENSG00000228839, ENSG00000228903, ENSG00000228917, ENSG00000228918, ENSG00000228933, ENSG00000229007, ENSG00000229016, ENSG00000229068, ENSG00000229167, ENSG00000229256, ENSG00000229282,
ENSG00000229291, ENSG00000229334, ENSG00000229365, ENSG00000229388, ENSG00000229399, ENSG00000229473, ENSG00000229539, ENSG00000229550, ENSG00000229582, ENSG00000229590, ENSG00000229598, ENSG00000229625, ENSG00000229626, ENSG00000229666, ENSG00000229738, ENSG00000229754, ENSG00000229830, ENSG00000229917, ENSG00000229928, ENSG00000229931, ENSG00000229944, ENSG00000229947, ENSG00000229970, ENSG00000229989, ENSG00000230021,
ENSG00000230022, ENSG00000230024, ENSG00000230026, ENSG00000230067, ENSG00000230091, ENSG00000230098, ENSG00000230118, ENSG00000230121, ENSG00000230124, ENSG00000230137, ENSG00000230157, ENSG00000230185, ENSG00000230198, ENSG00000230204, ENSG00000230216, ENSG00000230258, ENSG00000230310, ENSG00000230312, ENSG00000230323, ENSG00000230372, ENSG00000230385, ENSG00000230428, ENSG00000230438, ENSG00000230444, ENSG00000230457,
ENSG00000230500, ENSG00000230530, ENSG00000230555, ENSG00000230641, ENSG00000230647, ENSG00000230658, ENSG00000230710, ENSG00000230731, ENSG00000230828, ENSG00000230832, ENSG00000230910, ENSG00000230918, ENSG00000230953, ENSG00000230955, ENSG00000231004, ENSG00000231017, ENSG00000231120, ENSG00000231154, ENSG00000231170, ENSG00000231188, ENSG00000231196, ENSG00000231207, ENSG00000231280, ENSG00000231294, ENSG00000231304,
ENSG00000231424, ENSG00000231441, ENSG00000231467, ENSG00000231468, ENSG00000231541, ENSG00000231544, ENSG00000231566, ENSG00000231703, ENSG00000231711, ENSG00000231770, ENSG00000231793, ENSG00000231802, ENSG00000231840, ENSG00000231881, ENSG00000231909, ENSG00000231920, ENSG00000231933, ENSG00000231991, ENSG00000232022, ENSG00000232065, ENSG00000232089, ENSG00000232098, ENSG00000232104, ENSG00000232121, ENSG00000232175,
ENSG00000232212, ENSG00000232238, ENSG00000232240, ENSG00000232298, ENSG00000232406, ENSG00000232412, ENSG00000232445, ENSG00000232480, ENSG00000232493, ENSG00000232504, ENSG00000232508, ENSG00000232528, ENSG00000232559, ENSG00000232568, ENSG00000232600, ENSG00000232608, ENSG00000232654, ENSG00000232663, ENSG00000232698, ENSG00000232815, ENSG00000232874, ENSG00000232901, ENSG00000232928, ENSG00000232947, ENSG00000233008,
ENSG00000233010, ENSG00000233058, ENSG00000233081, ENSG00000233098, ENSG00000233108, ENSG00000233124, ENSG00000233143, ENSG00000233203, ENSG00000233246, ENSG00000233270, ENSG00000233349, ENSG00000233396, ENSG00000233483, ENSG00000233516, ENSG00000233529, ENSG00000233626, ENSG00000233639, ENSG00000233695, ENSG00000233705, ENSG00000233711, ENSG00000233713, ENSG00000233716, ENSG00000233723, ENSG00000233747, ENSG00000233780,
ENSG00000233797, ENSG00000233806, ENSG00000233825, ENSG00000233836, ENSG00000233937, ENSG00000233974, ENSG00000233975, ENSG00000234001, ENSG00000234020, ENSG00000234026, ENSG00000234076, ENSG00000234170, ENSG00000234174, ENSG00000234193, ENSG00000234261, ENSG00000234279, ENSG00000234311, ENSG00000234336, ENSG00000234350, ENSG00000234397, ENSG00000234494, ENSG00000234496, ENSG00000234509, ENSG00000234518, ENSG00000234535,
ENSG00000234571, ENSG00000234678, ENSG00000234688, ENSG00000234689, ENSG00000234690, ENSG00000234695, ENSG00000234838, ENSG00000234967, ENSG00000235009, ENSG00000235013, ENSG00000235021, ENSG00000235035, ENSG00000235042, ENSG00000235060, ENSG00000235083, ENSG00000235084, ENSG00000235102, ENSG00000235214, ENSG00000235354, ENSG00000235415, ENSG00000235491, ENSG00000235522, ENSG00000235549, ENSG00000235586, ENSG00000235685,
ENSG00000235695, ENSG00000235790, ENSG00000235848, ENSG00000235944, ENSG00000236008, ENSG00000236021, ENSG00000236053, ENSG00000236107, ENSG00000236153, ENSG00000236200, ENSG00000236255, ENSG00000236269, ENSG00000236307, ENSG00000236318, ENSG00000236347, ENSG00000236352, ENSG00000236440, ENSG00000236474, ENSG00000236514, ENSG00000236519, ENSG00000236527, ENSG00000236555, ENSG00000236591, ENSG00000236643, ENSG00000236658,
ENSG00000236751, ENSG00000236790, ENSG00000237004, ENSG00000237017, ENSG00000237021, ENSG00000237054, ENSG00000237138, ENSG00000237141, ENSG00000237166, ENSG00000237249, ENSG00000237251, ENSG00000237276, ENSG00000237298, ENSG00000237301, ENSG00000237352, ENSG00000237373, ENSG00000237389, ENSG00000237436, ENSG00000237451, ENSG00000237460, ENSG00000237555, ENSG00000237637, ENSG00000237653, ENSG00000237663, ENSG00000237753,
ENSG00000237831, ENSG00000237854, ENSG00000237879, ENSG00000237945, ENSG00000237980, ENSG00000238042, ENSG00000238045, ENSG00000238077, ENSG00000238123, ENSG00000238150, ENSG00000238166, ENSG00000238279, ENSG00000238287, ENSG00000238344, ENSG00000239281, ENSG00000239332, ENSG00000239523, ENSG00000239539, ENSG00000239569, ENSG00000239614, ENSG00000239809, ENSG00000239899, ENSG00000239911, ENSG00000239912, ENSG00000239944,
ENSG00000239969, ENSG00000239985, ENSG00000240006, ENSG00000240050, ENSG00000240063, ENSG00000240132, ENSG00000240180, ENSG00000240338, ENSG00000240359, ENSG00000240634, ENSG00000240875, ENSG00000240914, ENSG00000241143, ENSG00000241146, ENSG00000241385, ENSG00000241721, ENSG00000241810, ENSG00000241913, ENSG00000241946, ENSG00000241991, ENSG00000242073, ENSG00000242097, ENSG00000242136, ENSG00000242162, ENSG00000242198,
ENSG00000242242, ENSG00000242314, ENSG00000242324, ENSG00000242337, ENSG00000242358, ENSG00000242390, ENSG00000242444, ENSG00000242507, ENSG00000242686, ENSG00000242736, ENSG00000242737, ENSG00000242759, ENSG00000242770, ENSG00000242797, ENSG00000242849, ENSG00000242911, ENSG00000243024, ENSG00000243085, ENSG00000243280, ENSG00000243300, ENSG00000243479, ENSG00000243491, ENSG00000243568, ENSG00000243675, ENSG00000243721,
ENSG00000243802, ENSG00000243993, ENSG00000244036, ENSG00000244239, ENSG00000244300, ENSG00000244301, ENSG00000244346, ENSG00000244480, ENSG00000244513, ENSG00000244541, ENSG00000244560, ENSG00000244573, ENSG00000244619, ENSG00000244627, ENSG00000244879, ENSG00000245059, ENSG00000245156, ENSG00000245281, ENSG00000245322, ENSG00000245330, ENSG00000245468, ENSG00000245526, ENSG00000245552, ENSG00000245694, ENSG00000245750,
ENSG00000245768, ENSG00000245904, ENSG00000245910, ENSG00000245958, ENSG00000246250, ENSG00000246263, ENSG00000246323, ENSG00000246560, ENSG00000246877, ENSG00000246982, ENSG00000247199, ENSG00000247317, ENSG00000247324, ENSG00000247735, ENSG00000247844, ENSG00000248050, ENSG00000248092, ENSG00000248101, ENSG00000248121, ENSG00000248145, ENSG00000248161, ENSG00000248192, ENSG00000248235, ENSG00000248275, ENSG00000248278,
ENSG00000248334, ENSG00000248337, ENSG00000248375, ENSG00000248503, ENSG00000248538, ENSG00000248543, ENSG00000248587, ENSG00000248621, ENSG00000248693, ENSG00000248740, ENSG00000248775, ENSG00000248821, ENSG00000248840, ENSG00000248846, ENSG00000248861, ENSG00000248884, ENSG00000248903, ENSG00000248909, ENSG00000248925, ENSG00000248993, ENSG00000249049, ENSG00000249085, ENSG00000249152, ENSG00000249183, ENSG00000249203,
ENSG00000249240, ENSG00000249249, ENSG00000249266, ENSG00000249319, ENSG00000249412, ENSG00000249421, ENSG00000249427, ENSG00000249494, ENSG00000249514, ENSG00000249540, ENSG00000249545, ENSG00000249572, ENSG00000249590, ENSG00000249593, ENSG00000249599, ENSG00000249650, ENSG00000249673, ENSG00000249679, ENSG00000249738, ENSG00000249776, ENSG00000249819, ENSG00000249846, ENSG00000249898, ENSG00000249996, ENSG00000250016
